GO term: nitrate transmembrane transport
Species: Homo sapiens
Database: Gene Ontology annotations
Description: The directed movement of nitrate into, out of or within a cell, or between cells, by means of some agent such as a transporter or pore.
Identifier: GO:0015706
Parent terms: is a transmembrane transport; is a nitrate import
Aspect: biological process
Evidence codes: IDA direct assay; IEA electronic annotation; ISS sequence or structural similarity

Genes annotated directly (3):
- SLC5A8 (solute carrier family 5 member 8): involved in, IDA PMID:19864324
- AQP6 (aquaporin 6): involved in, ISS
- SLC26A7 (solute carrier family 26 member 7): involved in, IEA
